increased protein level in plasma membrane
Schizosaccharomyces pombe, PomBase single-locus phenotype annotations

A cell phenotype in which the amount of protein measured in the plasma membrane is higher than normal when the cell is in the vegetative growth phase of the life cycle. Total protein or a specific protein may be affected.

Identifier: FYPO:0003504
Synonyms: increased plasma membrane protein level during vegetative growth; increased protein level in cell membrane during vegetative growth; increased protein level in plasma membrane during vegetative growth; protein accumulation in plasma membrane
Parent terms: is a increased protein level during vegetative growth; is a abnormal plasma membrane during vegetative growth

Genes whose perturbation gives this phenotype (2):
- end4 (clathrin adaptor End4): end4delta (deletion, microscopy) PMID:15300681
- spk1 (MAP kinase Spk1): spk1delta (deletion, microscopy) PMID:41844616
